Organism: Danio rerio
Source: ZFIN single-gene phenotypes, by affected structure or process
Aspect: biological process

Genes whose perturbation gives this phenotype (1):
- atp13a2 (ATPase cation transporting 13A2): (disrupted) WT + MO2-atp13a2 + MO3-atp13a2 ZDB-PUB-190418-14

Phenotype: cerebellum formation
The process that gives rise to the cerebellum. This process pertains to the initial formation of a structure from unspecified parts. The cerebellum is the portion of the brain in the back of the head between the cerebrum and the pons. The cerebellum controls balance for walking and standing, modulates the force and range of movement and is involved in the learning of motor skills.
Identifier: GO:0021588
Parent terms: is a anatomical structure formation involved in morphogenesis; part of hindbrain formation; part of cerebellum morphogenesis
